Organism: Saccharomyces cerevisiae S288C
Source: Gene Ontology annotations
Aspect: molecular function
Evidence codes: IBA biological aspect of ancestor; IDA direct assay; IEA electronic annotation; IMP mutant phenotype; IPI physical interaction; NAS non-traceable author statement

Genes annotated directly (11):
- ZNF1 (DNA-binding domain containing protein): enables, IDA PMID:25673751
- SWI5 (DNA-binding transcription factor SWI5): enables, IDA PMID:3284746
- ZAP1 (Zap1p): enables, IMP PMID:12549926; IDA PMID:9786867; IMP PMID:9786867
- PHO2 (Pho2p): enables, IEA
- YHP1 (Yhp1p): enables, IDA PMID:10705372; IDA PMID:12464633; IMP PMID:12464633; IEA
- SMP1 (Smp1p): enables, IEA
- VHR1 (Vhr1p): enables, IDA PMID:16533810
- ADF1 (Adf1p): enables, IDA PMID:20195295
- RLM1 (Rlm1p): enables, IEA
- YOX1 (Yox1p): enables, IDA PMID:12464633; IMP PMID:12464633; IDA PMID:20385087; IEA
- DST1 (transcription elongation factor DST1): enables, IDA PMID:15767671

Genes annotated directly: enables, IBA (6):
- ERT1 (Ert1p)
- FAP1 (Fap1p)
- GSM1 (Zn(II)2Cys6 transcription factor GSM1)
- MET28 (Met28p)
- MET4 (Met4p)
- RDS2 (gluconeogenesis transcription factor RDS2)

Complexes and other annotated entities (5):
- DNA-directed RNA polymerase II complex: enables, IPI PMID:22056778
- General transcription factor TFIIF complex: enables, NAS PMID:22095626
- INO2-INO4 transcription activation complex: enables, IDA PMID:8195172
- Ste12/Dig1/Dig2 transcription regulation complex: enables, NAS PMID:16782869
- Tec1/Ste12/Dig1 transcription regulation complex: enables, NAS PMID:16782869

Further genes annotated to more specific terms (115):
ABF1, ACA1, ACE2, ADR1, AFT2, ARG80, ARR1, AZF1, BAS1, CAT8, CBF1, CRZ1, CST6, CUP2, CUP9, CYC8, DAL80, ECM22, EUC1, FHL1, FKH1, FKH2, FLO8, FZF1, GAL4,
GAT1, GCN4, GCR1, GIS1, GLN3, GZF3, HAA1, HAP1, HAP2, HAP3, HAP5, HCM1, HMLALPHA2, HMRA2, HMS1, HMS2, HOT1, HSF1, HTZ1, INO2, INO4, LAP3, LYS14, MAC1, MATALPHA2,
MBP1, MCM1, MED4, MED8, MGA1, MIG1, MIG2, MIG3, MOT3, MSN1, NRG1, NRG2, OAF1, PDC2, PDR3, PDR8, PGD1, PIP2, POG1, PUL4, PUT3, PZF1, REB1, RFX1, RGM1,
RGT1, RIF1, RME1, ROX1, RPN4, RSF2, RTG3, SDD4, SFL1, SIP4, SKN7, SKO1, SPT15, SRB4, SRB5, SRL3, SSN8, STP1, STP2, SUM1, SWI4, SWI6, TBF1, TDA9, TEC1,
THI2, TOA1, TOA2, TOD6, TOS8, TYE7, UGA3, UME6, UPC2, USV1, WHI5, XBP1, YAR1, YGR067C, YRR1

GO term: RNA polymerase II transcription regulatory region sequence-specific DNA binding
Binding to a specific sequence of DNA that is part of a regulatory region that controls the transcription of a gene or cistron by RNA polymerase II.
Identifier: GO:0000977
Parent terms: is a transcription cis-regulatory region binding
Child terms with annotated genes: RNA polymerase II cis-regulatory region sequence-specific DNA binding (114); RNA polymerase II core promoter sequence-specific DNA binding (9)
